Organism: Mus musculus
Source: MSigDB 2026.2.Mm, Mammalian Phenotype Ontology

Members (17):
Kdr, Prdm1, Gcm2, Ripply3, Tbx1, Pax9, Med12, Mrtfb, Fgf8, Ptch1, Aldh1a2, Ccm2, Rdh10, Nrp1, Foxc2, Hif1a, Vegfa

Gene list: MP_ABNORMAL_THIRD_PHARYNGEAL_ARCH_MORPHOLOGY
any structural anomaly of the third arch which contributes to the development of the hyoid bone, stylopharyngeus muscle, inferior parathyroid gland, and thymus
Exact source: MP:0006339
